Organism: Macaca mulatta
Source: Gene Ontology annotations
Aspect: biological process
Evidence codes: IEA electronic annotation

Genes annotated directly (1):
- CLCN2 (chloride voltage-gated channel 2): involved in, IEA

Further genes annotated to more specific terms (6):
- BMP2 (bone morphogenetic protein 2)
- BMP5 (bone morphogenetic protein 5)
- BMP6 (bone morphogenetic protein 6)
- DKK3 (dickkopf WNT signaling pathway inhibitor 3)
- REST (RE1 silencing transcription factor)
- WNT4 (Wnt family member 4)

GO term: regulation of aldosterone biosynthetic process
Any process that modulates the frequency, rate or extent of the chemical reactions and pathways resulting in the formation of aldosterone.
Identifier: GO:0032347
Parent terms: is a regulation of ketone biosynthetic process; is a regulation of aldosterone metabolic process; is a regulation of steroid hormone biosynthetic process; is a regulation of alcohol biosynthetic process
Regulates: regulates aldosterone biosynthetic process
Child terms with annotated genes: negative regulation of aldosterone biosynthetic process (4); positive regulation of aldosterone biosynthetic process (2)
